hereditary sensory neuropathy type 1D
Homo sapiens, Alliance of Genome Resources disease annotations

A hereditary sensory and autonomic neuropathy type 1 characterized by adult onset of a distal axonal sensory neuropathy affecting all modalities, often associated with distal ulceration and amputation as well as hyporeflexia, although some patients may show features suggesting upper neuron involvement that has material basis in heterozygous mutation in the ATL1 gene on chromosome 14q.

Identifier: DOID:0070156
Synonyms: hereditary sensory and autonomic neuropathy type 1D; hereditary sensory and autonomic neuropathy type ID; hereditary sensory neuropathy type ID; HSAN1D; HSN1D
Parent terms: is a hereditary sensory and autonomic neuropathy type 1
Evidence codes: IAGP association of genotype and phenotype

Associated genes (1):
- ATL1 (atlastin GTPase 1): implicated, IAGP
